Bacterial Fimbrin D-mannose adhesin (Bact FimH)
Therapeutic Target Database, clinical trial target

Gene: Bact FimH
Synonyms: fimH; b4320; Type 1 fimbrin D-mannose specific adhesin; Protein FimH; JW4283
Function: Adhesin responsible for the binding to D-mannose. It is laterally positioned at intervals in the structure of the type 1 fimbriae. In order to integrate FimH in the fimbriae FimF and FimG are needed. Involved in regulation of length and mediation of adhesion of type 1 fimbriae (but not necessary for the production of fimbriae).

Drugs by highest clinical status
Phase 2: EB8018
Phase 1: GSK3882347; GSK3882347
Patented: Biaryl mannoside derivative 24 (antagonist); PMID26651364-Compound-5 (antagonist); PMID26651364-Compound-116 (antagonist); Biaryl mannoside derivative 8 (antagonist); Beta-cyclodextrin conjugate derivative 3 (antagonist); PMID26651364-Compound-109 (antagonist); PMID26651364-Compound-114 (antagonist); Biphenyl mannoside derivative 6 (antagonist); PMID26651364-Compound-5d (antagonist); Biaryl mannoside derivative 21 (antagonist); Biaryl mannoside derivative 31 (antagonist); Biaryl mannoside derivative 10 (antagonist); Biaryl mannoside derivative 9 (antagonist); PMID26651364-Compound-7a (antagonist); PMID26651364-Compound-9d (antagonist); Aryl mannoside derivative 19 (antagonist); C-linked disaccharide biphenyl mannoside derivative 6 (antagonist); Biaryl mannoside derivative 15 (antagonist); Biphenyl mannoside derivative 10 (antagonist); PMID26651364-Compound-121 (antagonist); Aryl mannoside derivative 4 (antagonist); PMID26651364-Compound-108 (antagonist); Biphenyl mannoside derivative 12 (antagonist); Biphenyl mannoside derivative 3 (antagonist); Biphenyl mannoside derivative 25 (antagonist); C-linked disaccharide biphenyl mannoside derivative 4 (antagonist); PMID26651364-Compound-128 (antagonist); PMID26651364-Compound-125 (antagonist); Biphenyl mannoside derivative 30 (antagonist); PMID26651364-Compound-126c (antagonist); Mannoside derivative 10 (antagonist); PMID26651364-Compound-9a (antagonist); PMID26651364-Compound-123 (antagonist); Biphenyl mannoside derivative 5 (antagonist); PMID26651364-Compound-11b (antagonist); Biphenyl mannoside derivative 14 (antagonist); PMID26651364-Compound-6e (antagonist); PMID26651364-Compound-5e (antagonist); Biaryl mannoside derivative 26 (antagonist); Aryl mannoside derivative 5 (antagonist); Biaryl mannoside derivative 12 (antagonist); Alkyl mannoside derivative 9 (antagonist); Aryl mannoside derivative 22 (antagonist); Alkyl mannoside derivative 12 (antagonist); Aryl mannoside derivative 21 (antagonist); Biaryl mannoside derivative 17 (antagonist); PMID26651364-Compound-119 (antagonist); Alkyl mannoside derivative 8 (antagonist); Aryl mannoside derivative 23 (antagonist); Biaryl mannoside derivative 5 (antagonist); Mannoside derivative 8 (antagonist); PMID26651364-Compound-48 (antagonist); Aryl mannoside derivative 1 (antagonist); Biaryl mannoside derivative 18 (antagonist); PMID26651364-Compound-8a (antagonist); PMID26651364-Compound-5a (antagonist); PMID26651364-Compound-105 (antagonist); Mannoside derivative 7 (antagonist); Aryl mannoside derivative 13 (antagonist); Biaryl mannoside derivative 7 (antagonist)
Patented: Biphenyl mannoside derivative 24 (antagonist); Biphenyl mannoside derivative 4 (antagonist); PMID26651364-Compound-9e (antagonist); Biaryl mannoside derivative 4 (antagonist); PMID26651364-Compound-7b (antagonist); Aryl mannoside derivative 15 (antagonist); PMID26651364-Compound-10c (antagonist); Biaryl mannoside derivative 20 (antagonist); C-linked disaccharide biphenyl mannoside derivative 5 (antagonist); Aryl mannoside derivative 14 (antagonist); PMID26651364-Compound-8b (antagonist); Biphenyl mannoside derivative 2 (antagonist); Biphenyl mannoside derivative 21 (antagonist); PMID26651364-Compound-45 (antagonist); Beta-cyclodextrin conjugate derivative 4 (antagonist); PMID26651364-Compound-5c (antagonist); PMID26651364-Compound-7c (antagonist); Biphenyl mannoside derivative 26 (antagonist); PMID26651364-Compound-117b (antagonist); Mannoside derivative 12 (antagonist); Alkyl mannoside derivative 7 (antagonist); Aryl mannoside derivative 17 (antagonist); Aryl mannoside derivative 12 (antagonist); Biaryl mannoside derivative 16 (antagonist); Alkyl mannoside derivative 10 (antagonist); PMID26651364-Compound-6b (antagonist); PMID26651364-Compound-5g (antagonist); Alkyl mannoside derivative 11 (antagonist); Biphenyl mannoside derivative 15 (antagonist); Biaryl mannoside derivative 14 (antagonist); Biaryl mannoside derivative 30 (antagonist); Mannoside derivative 6 (antagonist); Biaryl mannoside derivative 13 (antagonist); PMID26651364-Compound-6a (antagonist); PMID26651364-Compound-120 (antagonist); Aryl mannoside derivative 3 (antagonist); Aryl mannoside derivative 2 (antagonist); PMID26651364-Compound-10a (antagonist); Biphenyl mannoside derivative 9 (antagonist); PMID26651364-Compound-115 (antagonist); Biphenyl mannoside derivative 22 (antagonist); Biaryl mannoside derivative 2 (antagonist); Biaryl mannoside derivative 19 (antagonist); C-linked disaccharide biphenyl mannoside derivative 1 (antagonist); Mannoside derivative 11 (antagonist); Biphenyl mannoside derivative 18 (antagonist); PMID26651364-Compound-9f (antagonist); PMID26651364-Compound-117a (antagonist); PMID26651364-Compound-110 (antagonist); PMID26651364-Compound-4 (antagonist); PMID26651364-Compound-127 (antagonist); Biaryl mannoside derivative 11 (antagonist); PMID26651364-Compound-112 (antagonist); Biaryl mannoside derivative 27 (antagonist); PMID26651364-Compound-46 (antagonist); PMID26651364-Compound-9b (antagonist); Aryl mannoside derivative 6 (antagonist); Alkyl mannoside derivative 4 (antagonist); Biphenyl mannoside derivative 27 (antagonist); Aryl mannoside derivative 8 (antagonist)
Patented: PMID26651364-Compound-6c (antagonist); PMID26651364-Compound-122 (antagonist); Beta-cyclodextrin conjugate derivative 1 (antagonist); Alkyl mannoside derivative 5 (antagonist); PMID26651364-Compound-10d (antagonist); Biphenyl mannoside derivative 19 (antagonist); Biphenyl mannoside derivative 11 (antagonist); PMID26651364-Compound-106 (antagonist); Biphenyl mannoside derivative 8 (antagonist); PMID26651364-Compound-10b (antagonist); PMID26651364-Compound-8c (antagonist); Mannoside derivative 1 (antagonist); Biaryl mannoside derivative 25 (antagonist); PMID26651364-Compound-11c (antagonist); PMID26651364-Compound-8d (antagonist); PMID26651364-Compound-9c (antagonist); PMID26651364-Compound-7e (antagonist); Mannoside derivative 13 (antagonist); Biaryl mannoside derivative 23 (antagonist); PMID26651364-Compound-5f (antagonist); Beta-cyclodextrin conjugate derivative 2 (antagonist); PMID26651364-Compound-47 (antagonist); Aryl mannoside derivative 16 (antagonist); Biaryl mannoside derivative 1 (antagonist); Biaryl mannoside derivative 29 (antagonist); Aryl mannoside derivative 10 (antagonist); Mannoside derivative 3 (antagonist); Biphenyl mannoside derivative 13 (antagonist); Biaryl mannoside derivative 22 (antagonist); Biphenyl mannoside derivative 17 (antagonist); Aryl mannoside derivative 11 (antagonist); Alkyl mannoside derivative 3 (antagonist); PMID26651364-Compound-124 (antagonist); Biphenyl mannoside derivative 1 (antagonist); Biphenyl mannoside derivative 29 (antagonist); Aryl mannoside derivative 20 (antagonist); PMID26651364-Compound-113 (antagonist); Mannoside derivative 9 (antagonist); Alkyl mannoside derivative 6 (antagonist); Biphenyl mannoside derivative 28 (antagonist); Biphenyl mannoside derivative 7 (antagonist); PMID26651364-Compound-126a (antagonist); C-linked disaccharide biphenyl mannoside derivative 2 (antagonist); PMID26651364-Compound-6d (antagonist); Alkyl mannoside derivative 1 (antagonist); Aryl mannoside derivative 9 (antagonist); PMID26651364-Compound-107 (antagonist); Biphenyl mannoside derivative 23 (antagonist); PMID26651364-Compound-5b (antagonist); Biphenyl mannoside derivative 20 (antagonist); PMID26651364-Compound-111 (antagonist); PMID26651364-Compound-49 (antagonist); Beta-cyclodextrin conjugate derivative 5 (antagonist); Aryl mannoside derivative 18 (antagonist); PMID26651364-Compound-118 (antagonist); PMID26651364-Compound-50 (antagonist); Mannoside derivative 4 (antagonist); C-linked disaccharide biphenyl mannoside derivative 3 (antagonist); Mannoside derivative 5 (antagonist); Biaryl mannoside derivative 28 (antagonist)
Patented: Aryl mannoside derivative 7 (antagonist); PMID26651364-Compound-7d (antagonist); PMID26651364-Compound-126b (antagonist); Biphenyl mannoside derivative 16 (antagonist); Mannoside derivative 2 (antagonist); Alkyl mannoside derivative 2 (antagonist); Biaryl mannoside derivative 3 (antagonist); Biaryl mannoside derivative 6 (antagonist)
Preclinical: mAb926
